Neuropeptide FF receptors (NPFFR)
Homo sapiens, HGNC gene groups

The neuropeptide FF receptors are members of the G-protein coupled receptor superfamily of integral membrane proteins which bind the pain modulatory neuropeptides AF and FF. The Neuropeptide FF receptor family is a member of the G protein-coupled receptor superfamily containing two subtypes, NPFF1 and NPFF2, which exhibit a high affinity for Neuropeptide FF (NPFF) peptides. NPFF1 is broadly distributed in the central nervous system with the highest levels found in the limbic system and the hypothalamus. NPFF2 is present in high density, particularly in mammals in the superficial layers of the spinal cord where it is involved in nociception and modulation of opioid functions These receptors participate to the modulation of opioid receptor function in the brain and spinal cord, and can either reduce or increase opioid receptor function depending which tissue they are released in, reflecting a complex role for neuropeptide FF in pain responses.

Identifier: HGNC group 240
Parent terms: subgroup of Peptide receptors

Members (2):
- NPFFR1 (neuropeptide FF receptor 1)
- NPFFR2 (neuropeptide FF receptor 2)
